# WP202 Hypertrophy Model

Organism: Mus musculus
Source: miEAA, miRWalk Pathways mature

microRNAs (24):
- mmu-miR-135b-5p
- mmu-miR-136-5p
- mmu-miR-141-3p
- mmu-miR-146a-5p
- mmu-miR-149-5p
- mmu-miR-150-5p
- mmu-miR-15a-5p
- mmu-miR-16-5p
- mmu-miR-17-5p
- mmu-miR-200a-3p
- mmu-miR-200b-3p
- mmu-miR-200c-3p
- mmu-miR-20b-5p
- mmu-miR-24-3p
- mmu-miR-27a-3p
- mmu-miR-297a-5p
- mmu-miR-301b-3p
- mmu-miR-324-3p
- mmu-miR-340-5p
- mmu-miR-429-3p
- mmu-miR-758-3p
- mmu-miR-7b-5p
- mmu-miR-9-5p
- mmu-miR-93-5p
